Inh L3-5 VIP HS3ST3A1 - Brain
Homo sapiens, Enrichr library HuBMAP ASCTplusB augmented 2022

Set type: marker genes of a cell type
Resource: https://hubmapconsortium.github.io/ccf-asct-reporter/

Genes (103):
PLEKHG2, SLFN5, ARID2, ICE2, CENPF, DHTKD1, SYNE3, EML4, KDM5A, ALPK1, KNL1, NUP107, ATF7IP, CHEK1, BRCA2, CHD1, RREB1, PRKX, GNL2, NUP155, ZMYM1, CMTR2, LBR, TRIM24, BAZ1A,
CPQ, TDG, MBNL3, ZBTB39, GSTCD, SUCO, IQGAP2, XRN2, FANCD2, GNAI3, QTRT2, CHEK2, THADA, REST, SENP1, CDKAL1, MR1, CFLAR, NEDD1, MAP3K1, SKP2, TGIF2, BRIP1, DCAF13, TGIF1,
SETDB1, ZNF107, SINHCAF, TMEM131L, FNDC3B, MSH5, SLC22A3, ZNF561, TET2, CLCN5, F2R, E2F5, ERCC6, ZNF280C, BARD1, CCDC18, TCF12, SEC11A, FIRRM, APOL6, RESF1, SYTL4, MSH6, BCL2L11, TRIM5,
PEAK1, AKAP13, PRKD3, CCNJ, ERI1, N4BP2, CEP135, PALMD, CALHM5, ABI3BP, SRBD1, ATP7A, DDX60L, USP6NL, PDE7A, ITGA1, SMARCC1, CCDC77, RP2, ZNF813, NUP160, ZNF616, ZNF217, BACH1, WEE1,
PBRM1, KNTC1, TTF2
